abnormality of amino acid metabolism
Homo sapiens, Harmonizome dataset GWASdb SNP-Phenotype Associations

Abnormality of an amino acid metabolic process. (Human Phenotype Ontology, HP_0004337)

Link: http://jjwanglab.org/gwasdb/gwasdb2/gwasdb2/go_trait/HP:0004337
Set type: phenotype
Association: gene-phenotype associations by manual GWAS curation
Measurement: genetic association by data aggregation from genome-wide association and other genetic association studies

Genes (20):
- MTHFR (methylenetetrahydrofolate reductase)
- CPS1 (carbamoyl-phosphate synthase 1)
- CBS (cystathionine beta-synthase)
- NOX4 (NADPH oxidase 4)
- FANCA (FA complementation group A)
- MTR (5-methyltetrahydrofolate-homocysteine methyltransferase)
- CUBN (cubilin)
- TRDMT1 (tRNA aspartic acid methyltransferase 1)
- PRDX1 (peroxiredoxin 1)
- FGF21 (fibroblast growth factor 21)
- SLC17A3 (solute carrier family 17 member 3)
- GTPBP10 (GTP binding protein 10)
- GALM (galactose mutarotase)
- PTPRD (protein tyrosine phosphatase receptor type D)
- PLXND1 (plexin D1)
- LAMB1 (laminin subunit beta 1)
- ZBTB16 (zinc finger and BTB domain containing 16)
- LINC00320 (long independently transcribed non-coding RNA 320)
- TAP1 (transporter 1, ATP binding cassette subfamily B member)
- KLK11 (kallikrein related peptidase 11)
